PMC4064312-gm453-S1.DOCX-5-ATM ATM
Homo sapiens, Enrichr library Rummagene kinases

Study: PMC4064312
Set type: gene sets mined from supplementary tables of open-access papers
Resource: https://rummagene.com/

Genes (28):
- ABL1 (ABL proto-oncogene 1, non-receptor tyrosine kinase)
- ARID1A (AT-rich interaction domain 1A)
- BRCA1 (BRCA1 DNA repair associated)
- BRCA2 (BRCA2 DNA repair associated)
- CDH5 (cadherin 5)
- CDKN2A (cyclin dependent kinase inhibitor 2A)
- CDKN2B (cyclin dependent kinase inhibitor 2B)
- EPHA3 (EPH receptor A3)
- EPHA7 (EPH receptor A7)
- EPHB6 (EPH receptor B6)
- ERBB4 (erb-b2 receptor tyrosine kinase 4)
- FGFR4 (fibroblast growth factor receptor 4)
- IGF2R (insulin like growth factor 2 receptor)
- IRS2 (insulin receptor substrate 2)
- LRP1B (LDL receptor related protein 1B)
- MAP2K2 (mitogen-activated protein kinase kinase 2)
- MITF (melanocyte inducing transcription factor)
- MLH1 (mutL homolog 1)
- MSH2 (mutS homolog 2)
- NF2 (NF2, moesin-ezrin-radixin like (MERLIN) tumor suppressor)
- NKX2-1 (NK2 homeobox 1)
- NTRK1 (neurotrophic receptor tyrosine kinase 1)
- PRKDC (protein kinase, DNA-activated, catalytic subunit)
- RPTOR (regulatory associated protein of MTOR complex 1)
- TBX22 (T-box transcription factor 22)
- TET2 (tet methylcytosine dioxygenase 2)
- TNKS2 (tankyrase 2)
- USP9X (ubiquitin specific peptidase 9 X-linked)
